Organism: Homo sapiens
Source: miEAA, miRTarBase mature

microRNAs (15):
hsa-miR-122-5p, hsa-miR-143-5p, hsa-miR-186-5p, hsa-miR-24-3p, hsa-miR-3135b, hsa-miR-3622b-5p, hsa-miR-3652, hsa-miR-4284, hsa-miR-4430, hsa-miR-504-3p, hsa-miR-5693, hsa-miR-5698, hsa-miR-6499-3p, hsa-miR-8057, hsa-miR-96-5p

microRNA set: ZC3H15
